GO term: mRNA 5'-cap (guanine-N7-)-methyltransferase activity
Species: Arabidopsis thaliana
Database: Gene Ontology annotations
Description: Catalysis of the reaction: S-adenosyl-L-methionine + G(5')pppR-RNA = S-adenosyl-L-homocysteine + m7G(5')pppR-RNA. m7G(5')pppR-RNA is mRNA containing an N7-methylguanine cap; R may be guanosine or adenosine.
Identifier: GO:0004482
Parent terms: is a N-methyltransferase activity; is a mRNA methyltransferase activity
Aspect: molecular function
Evidence codes: IBA biological aspect of ancestor; IEA electronic annotation

Genes annotated directly (2):
- AT3G20650 (mRNA capping enzyme family protein): enables, IEA; IBA
- AT3G52210 (S-adenosyl-L-methionine-dependent methyltransferases superfamily protein): enables, IEA; IBA
